Structure: anterior inner longitudinal muscle right
Species: Caenorhabditis elegans
Database: WormBase anatomy annotations
Description: Anterior inner longitudinal male muscle
Identifier: WBbt:0003785
Parent terms: is a inner longitudinal muscle

Genes expressed here (1):
- unc-45 (UNC-45/Cro1/She4 central domain-containing protein): WBPaper00003891
